Gene list: tpp1
Species: Homo sapiens
Database: Harmonizome dataset GeneRIF Biological Term Annotations
Description: tripeptidyl peptidase I. This gene encodes a member of the sedolisin family of serine proteases. The protease functions in the lysosome to cleave N-terminal tripeptides from substrates, and has weaker endopeptidase activity. It is synthesized as a catalytically-inactive enzyme which is activated and auto-proteolyzed upon acidification. Mutations in this gene result in late-infantile neuronal ceroid lipofuscinosis, which is associated with the failure to degrade specific neuropeptides and a subunit of ATP synthase in the lysosome. [provided by RefSeq, Jul 2008] (NCBI Entrez Gene Database, 1200)
Set type: biological term
Association: gene-biological term associations from literature-supported statements describing functions of genes
Measurement: association by literature curation

Genes (10):
USP7 TERT UPF1 AKT1 TERF1 TPP1 POT1 TINF2 ACD TERF2
